# fungiform papilla formation (GO:0061198)

Organism: Rattus norvegicus
Source: miEAA, GO Annotations indirect mature

microRNAs (1):
- rno-miR-200a-3p
